Plasma Lipoprotein Clearance R-HSA-8964043
Homo sapiens, Enrichr library Reactome 2022

Set type: genes taking part in a curated pathway
Resource: https://reactome.org/download-data

Genes (35):
AMN, AP2A1, AP2A2, AP2B1, AP2M1, AP2S1, APOA1, APOB, APOBR, APOC1, APOE, CES3, CLTA, CLTC, CUBN, HDLBP, LDLR, LDLRAP1, LIPC, LSR, MYLIP, NCEH1, NPC2, NR1H2, NR1H3,
PCSK9, RPS27A, SCARB1, SCGB1D1, SOAT1, SOAT2, UBA52, UBB, UBC, VLDLR
